Organism: Homo sapiens
Source: Alliance of Genome Resources disease annotations
Evidence codes: IAGP association of genotype and phenotype; IEA electronic annotation

Associated genes (2):
- SEC23A (SEC23 homolog A, COPII component): implicated, IAGP | implicated via orthology, IEA based on SEC23 (Sce), sec23a (Dre)
- SEC23B (SEC23 homolog B, COPII component): implicated via orthology, IEA based on SEC23 (Sce)

Disease: craniolenticulosutural dysplasia
A syndrome in neonates that is characterized by facial dysmorphism, late-closing fontanels, cataract, and skeletal defects. It has material basis in the mutation of the SEC23A gene on the 14th chromosome, with the underproduction in the collagen secreting pathway and distension of endoplasmic reticulum leading to bone defects.
Identifier: DOID:0070307
Synonyms: Boyadjiev-Jabs syndrome; CLSD; cranio-lenticulo-sutural dysplasia, CLSD
Parent terms: is a autosomal recessive disease; is a bone development disease; is a syndrome; is a Craniofacial Abnormalities
